Organism: Homo sapiens
Source: Enrichr library Virus-Host PPI P-HIPSTer 2020
Set type: human proteins that interact, or are predicted to interact, with a virus or viral protein
Resource: http://phipster.org/

Genes (12):
APP, ARHGEF4, CUL1, EP300, FN1, GRB2, HSPA5, NPM1, RB1, SRC, STAT1, STAT3

Set: Human polyomavirus 12 VP1 (gene: VP1)
